microRNA set: CAUAGAA
Species: Mus musculus
Database: miEAA, miRBase Seed family mature

microRNAs (1):
- mmu-miR-3112-5p
